Disease: Activated Partial Thromboplastin Time measurement
Species: Homo sapiens
Database: DisGeNET, all sources
UMLS: C0030605
Class: Laboratory Procedure

Score 0.1 to 0.3 (17):
ABO APOH C1S F5 F11 F12 GRK6 HRG KLKB1 KNG1 SLC34A1 TSBP1 CUX2 PLXDC2 AGBL1 F11-AS1 TSBP1-AS1
